Organism: Mus musculus
Source: DIANA-TarBase v9

Targets supported by HITS-CLIP (2):
- Ckap4 (cytoskeleton-associated protein 4)
- Peg3 (paternally expressed 3)

microRNA: mmu-miR-8098
